PSMC4 (Homo sapiens): relations recorded in curated interaction databases

PSMC4 interacts with AAR2 (BioGRID) [PMID 28515276]; AARSD1 (IntAct) [PMID 25036637]; ABRAXAS2 (IntAct) [PMID 19214193]; ACACA (BioGRID) [PMID 35831314]; ACBD5 (BioGRID) [PMID 34079125]; ACTC1 (BioGRID) [PMID 30890647]; ACTR1A (BioGRID) [PMID 22939629]; ADRM1 (IntAct/BioGRID/HPRD) [PMID 16990800, 22863883, 24811749, 25036637, 26186194, 26344197 and 8 more]; AFG2A (BioGRID) [PMID 33961781]; AGR2 (BioGRID) [PMID 30575818]; AHR (BioGRID) [PMID 17392787]; AHSA1 (BioGRID) [PMID 26344197]; AKAP1 (BioGRID) [PMID 34079125]; AKIRIN2 (BioGRID) [PMID 34711951, 35271311]; ALDH1L1 (BioGRID) [PMID 29979702]; AMBRA1 (BioGRID) [PMID 25499913]; ANAPC2 (BioGRID) [PMID 34079125]; ANKZF1 (BioGRID) [PMID 35271311]; APEX1 (BioGRID) [PMID 28986522]; AR (BIND/BioGRID) [PMID 16137620, 32814769]; ARFGEF1 (BioGRID) [PMID 35831314]; ASXL1 (IntAct/BioGRID) [PMID 27705803]; ATF2 (BIND) [PMID 15546613]; ATG4C (IntAct/BioGRID) [PMID 20562859]; ATP1A1 (BioGRID) [PMID 35681168].
PSMC4 interacts with ATXN3 (BioGRID) [PMID 30455355]; BABAM1 (IntAct) [PMID 19214193]; BAG1 (BioGRID) [PMID 33961781, 34428256]; BAG2 (IntAct/BioGRID) [PMID 17353931]; BAG6 (BioGRID) [PMID 35271311]; BAP1 (IntAct/BioGRID) [PMID 27705803, 35446349]; BIRC3 (BioGRID) [PMID 30948266]; BLTP2 (IntAct/BioGRID) [PMID 28514442, 33961781]; BLVRA (BIND) [PMID 16137620]; BRAF (IntAct/BioGRID) [PMID 31980649]; BRCA1 (BioGRID) [PMID 26831064]; BRD4 (BioGRID) [PMID 31239290]; C9orf72 (IntAct) [PMID 27103069]; C9orf78 (BioGRID) [PMID 35241646]; CAD (BioGRID) [PMID 26344197]; CALR (IntAct) [PMID 32814053]; CARM1 (BIND) [PMID 16137620]; CCDC3 (BioGRID) [PMID 36396725]; CCDC74A (BioGRID) [PMID 33961781]; CCDC74B (IntAct/BioGRID) [PMID 26186194, 28514442, 33961781]; CCDC92 (IntAct/BioGRID) [PMID 26186194, 28514442, 33961781]; CCND2 (BioGRID) [PMID 27371349]; CCNF (BioGRID) [PMID 36114006]; CD274 (BioGRID) [PMID 32941674]; CDC42 (IntAct) [PMID 21311754].
PSMC4 interacts with CDC5L (IntAct/BioGRID) [PMID 20467437]; CDC6 (BIND) [PMID 16109380]; CDKN3 (BioGRID) [PMID 28675297]; CENPJ (IntAct/BioGRID) [PMID 26638075]; CFTR (IntAct/BioGRID) [PMID 17110338, 26618866, 29924966, 36012204]; CLDN11 (BIND) [PMID 15924147]; CMYA5 (IntAct/BioGRID) [PMID 17353931]; COPS2 (IntAct) [PMID 19214193]; COPS3 (IntAct) [PMID 19214193]; COPS4 (IntAct) [PMID 19214193]; COPS5 (IntAct) [PMID 19214193]; COPS6 (IntAct) [PMID 19214193]; COPS7A (IntAct) [PMID 19214193]; COPS8 (IntAct) [PMID 19214193]; COX8A (BioGRID) [PMID 34079125]; CREBBP (BIND) [PMID 15829968]; CRY1 (BioGRID) [PMID 25756610]; CRY2 (BioGRID) [PMID 25756610]; CTNNB1 (BIND) [PMID 15829968]; CUL3 (IntAct/BioGRID) [PMID 21145461, 35563538]; CYLD (BioGRID) [PMID 31067453]; DCLRE1B (HPRD) [PMID 16990800]; DCTN2 (BioGRID) [PMID 22939629, 34079125]; DDB1 (IntAct) [PMID 19214193]; DDI1 (BioGRID) [PMID 27114451].
PSMC4 interacts with DDI2 (BioGRID) [PMID 27114451]; DDRGK1 (BioGRID) [PMID 32807901]; DDX46 (BioGRID) [PMID 35831314]; DESI1 (BioGRID) [PMID 29666234]; DHFR2 (BioGRID) [PMID 34079125]; DHRS9 (HPRD) [PMID 16990800]; DLD (IntAct/BioGRID) [PMID 29128334]; DLST (IntAct/BioGRID) [PMID 29128334, 32814053]; DNAJA2 (BioGRID) [PMID 26344197]; DNAJC30 (BioGRID) [PMID 33957083]; DNM1L (IntAct/BioGRID) [PMID 29128334]; DUSP4 (IntAct/BioGRID) [PMID 31980649]; E2F4 (BIND) [PMID 11799067, 15525513, 15782160]; ECPAS (IntAct/BioGRID) [PMID 20682791, 24811749, 35271311]; EFTUD2 (BioGRID) [PMID 28515276]; EGLN3 (BioGRID) [PMID 26972000]; EIF4G1 (BioGRID) [PMID 35831314]; EIF4G3 (BioGRID) [PMID 35271311, 35831314]; ELOC (HPRD) [PMID 16990800]; ELP1 (BioGRID) [PMID 26344197]; ELP6 (BioGRID) [PMID 26344197]; EP300 (BIND) [PMID 16137620]; EPB41 (IntAct) [PMID 17353931]; ESR1 (IntAct) [PMID 25604459]; ESR2 (IntAct) [PMID 25604459].
PSMC4 interacts with EXOSC4 (BioGRID) [PMID 35831314]; FBXO32 (BioGRID) [PMID 29142217, 33462405]; FBXW11 (BioGRID) [PMID 25515538]; FKBP8 (BioGRID) [PMID 17573772, 35271311]; FLNC (IntAct/BioGRID) [PMID 28514442]; FTSJ3 (BioGRID) [PMID 26344197]; FZR1 (BioGRID) [PMID 33306668]; GABARAP (IntAct) [PMID 20562859]; GABRA1 (BioGRID) [PMID 36030824]; GFAP (BioGRID) [PMID 34079125]; GFPT1 (BioGRID) [PMID 26344197]; GOPC (BioGRID) [PMID 35831314]; GPAM (IntAct/BioGRID) [PMID 28514442, 33961781]; HDAC5 (BioGRID) [PMID 21081666]; HDLBP (BioGRID) [PMID 36244648]; HERC2 (BioGRID) [PMID 33961781]; HERC3 (BioGRID) [PMID 26476452]; HEXIM1 (BioGRID) [PMID 29845934]; HIF1AN (BioGRID) [PMID 26972000]; HMGA1 (BIND) [PMID 15924147]; HMGA2 (BioGRID) [PMID 35831314]; HNF4A (BIND) [PMID 14988562]; HSD17B10 (IntAct/BioGRID) [PMID 29128334]; HSPA1A (BioGRID) [PMID 32687490]; HSPA1B (BioGRID) [PMID 32687490].
PSMC4 interacts with HSPA7 (BioGRID) [PMID 32687490]; HSPA8 (BioGRID) [PMID 27684187]; HSPH1 (BioGRID) [PMID 35831314]; HTR1E (IntAct/BioGRID) [PMID 17353931]; HUWE1 (IntAct/BioGRID) [PMID 19214193, 25147182]; IFI16 (BioGRID) [PMID 31665637]; IKBKE (IntAct) [PMID 17353931]; INTU (IntAct/BioGRID) [PMID 27173435]; ISG15 (BioGRID) [PMID 34599178]; JPT1 (BioGRID) [PMID 35271311]; JUN (BIND/IntAct) [PMID 15546613, 25609649]; KAT5 (BIND) [PMID 15829968]; KCNK3 (IntAct) [PMID 36012204]; KDM6B (BioGRID) [PMID 30224337]; KIAA1549 (BioGRID) [PMID 31980649]; KLC1 (BioGRID) [PMID 35831314]; KLF16 (IntAct/BioGRID) [PMID 35140242]; KLF8 (IntAct/BioGRID) [PMID 35140242]; KRT19 (BioGRID) [PMID 34079125]; KRT33B (IntAct) [PMID 17353931]; KRT8 (BioGRID) [PMID 34079125]; KXD1 (IntAct/BioGRID) [PMID 28514442]; L3MBTL1 (IntAct/BioGRID) [PMID 27705803]; LAMTOR1 (BioGRID) [PMID 34079125]; LARP7 (BioGRID) [PMID 26725010, 29845934].
PSMC4 interacts with LATS1 (BioGRID) [PMID 35941108]; LIMA1 (BioGRID) [PMID 35831314]; LMBR1L (BioGRID) [PMID 31073040]; LONP1 (BioGRID) [PMID 26344197]; LRRFIP2 (BioGRID) [PMID 35831314]; LRRK2 (IntAct) [PMID 31046837]; MACROH2A1 (BIND) [PMID 16023600]; MAF (BioGRID) [PMID 32842143]; MAGEA4 (BioGRID) [PMID 22212933]; MALAT1 (BioGRID) [PMID 28973437]; MAP1B (BioGRID) [PMID 35777956]; MAP3K5 (BioGRID) [PMID 20843792]; MAPK6 (IntAct/BioGRID) [PMID 26972000]; MAPT (IntAct) [PMID 32812023, 35063084]; MAX (BIND) [PMID 12808131]; MBD3 (BIND) [PMID 14633992]; MCFD2 (BioGRID) [PMID 26344197]; MCM5 (BIND) [PMID 16109380]; MECOM (BioGRID) [PMID 30462309]; MECP2 (BIND) [PMID 14633992]; MED1 (BIND) [PMID 16137620]; MEPCE (BioGRID) [PMID 29845934]; METTL3 (IntAct/BioGRID) [PMID 29507755]; MFN2 (BioGRID) [PMID 32877691]; MIDN (BioGRID) [PMID 33961781].
PSMC4 interacts with MLF2 (IntAct) [PMID 25036637]; MOB3C (BioGRID) [PMID 37536630]; MOV10 (BioGRID) [PMID 22658674]; MSH6 (HPRD) [PMID 16990800]; MTCH1 (BioGRID) [PMID 26344197]; MYC (BIND/IntAct/BioGRID) [PMID 12808131, 17314511, 29467282, 36424410]; MYH9 (BioGRID) [PMID 35831314]; MYO1D (IntAct/BioGRID) [PMID 28514442, 33961781]; NAP1L1 (HPRD) [PMID 16990800]; NCAPD3 (IntAct) [PMID 29028794]; NCOA1 (BIND) [PMID 16137620]; NCOA2 (BIND) [PMID 16137620]; NCOA3 (BIND) [PMID 16137620]; NEK2 (BioGRID) [PMID 29863498]; NEK7 (IntAct) [PMID 32814053]; NEURL4 (BioGRID) [PMID 33961781]; NFX1 (BioGRID) [PMID 31059266]; NOM1 (BioGRID) [PMID 35271311]; NOS2 (BioGRID) [PMID 23438482]; NPM1 (IntAct/BioGRID) [PMID 21988832, 23402259]; NR1I3 (BioGRID) [PMID 8603043]; NR2C2 (BioGRID) [PMID 30463901]; NTRK1 (BioGRID) [PMID 25921289]; NUP85 (BioGRID) [PMID 35831314]; NUPR1 (BioGRID) [PMID 32780723].
PSMC4 interacts with NXF1 (BioGRID) [PMID 22658674]; OGT (BioGRID) [PMID 32994395]; ORC1 (BIND) [PMID 16109380]; ORC2 (BIND) [PMID 15910003, 16109380]; ORC4 (BIND) [PMID 16109380]; P2RY6 (IntAct/BioGRID) [PMID 30833792]; P4HB (BioGRID) [PMID 35831314]; PAAF1 (IntAct/BioGRID/HPRD) [PMID 15831487, 17353931, 19214193, 28514442, 33961781, 35271311 and 1 more]; PAFAH1B1 (BioGRID) [PMID 34079125]; PAICS (IntAct/BioGRID) [PMID 17353931]; PAK4 (IntAct) [PMID 29100370]; PCK1 (BioGRID) [PMID 21726808]; PELO (HPRD) [PMID 16990800]; PER2 (BioGRID) [PMID 35122331]; PFDN5 (BioGRID) [PMID 17786314]; PHB1 (BioGRID) [PMID 27025967]; PLEKHA4 (BioGRID) [PMID 31091453]; POLR1G (BioGRID) [PMID 34079125]; POLR2A (BIND) [PMID 15899964]; POLR2C (BioGRID) [PMID 34079125]; PPFIA1 (BioGRID) [PMID 22863883]; PPM1G (IntAct/BioGRID) [PMID 28330616]; PPP1CB (BioGRID) [PMID 35831314]; PPP2R1A (BioGRID) [PMID 35831314]; PPP2R2A (BioGRID) [PMID 35831314].
PSMC4 interacts with PPP6C (BioGRID) [PMID 27684187]; PRAME (BioGRID) [PMID 22912744]; PRIM1 (BioGRID) [PMID 35831314]; PRIM2 (BioGRID) [PMID 35831314]; PRKAB1 (IntAct) [PMID 17353931]; PRKCZ (BioGRID) [PMID 29491746]; PRKN (BioGRID) [PMID 23503661, 35256949, 35509820, 35987950]; PRMT1 (BioGRID) [PMID 34728620]; PRNP (BioGRID) [PMID 36543142]; PSMA1 (IntAct/BioGRID) [PMID 19490896, 22939629, 26344197, 27342858, 29636472, 30479383 and 2 more]; PSMA2 (IntAct/BioGRID/HPRD) [PMID 16990800, 19193609, 22939629, 23212908, 26344197, 27342858 and 4 more]; PSMA3 (IntAct/BioGRID/HPRD) [PMID 16990800, 22079093, 22939629, 26344197, 27342858, 29636472 and 3 more]; PSMA4 (IntAct/BioGRID) [PMID 22939629, 26344197, 27342858, 29636472, 30479383, 35271311 and 1 more]; PSMA5 (IntAct/BioGRID/HPRD) [PMID 16990800, 22939629, 26344197, 27342858, 29636472, 30479383 and 3 more]; PSMA6 (IntAct/BioGRID/HPRD) [PMID 16990800, 22939629, 26344197, 27342858, 28292943, 29636472 and 3 more]; PSMA7 (IntAct/BioGRID/HPRD) [PMID 16990800, 19214193, 22939629, 26344197, 27342858, 29636472 and 3 more]; PSMA8 (BioGRID) [PMID 22939629, 26344197]; PSMB1 (IntAct/BioGRID/HPRD) [PMID 16990800, 22939629, 26344197, 27342858, 28514442, 29636472 and 3 more]; PSMB2 (IntAct/BioGRID) [PMID 22939629, 26344197, 27342858, 29636472, 30479383, 35271311 and 1 more]; PSMB3 (IntAct/BioGRID) [PMID 22939629, 26344197, 27342858, 28514442, 29636472, 30479383 and 2 more]; PSMB4 (IntAct/BioGRID) [PMID 26344197, 27342858, 29636472, 30479383, 35271311, 35831314]; PSMB5 (IntAct/BioGRID) [PMID 21628461, 22939629, 26344197, 27342858, 29636472, 30479383 and 2 more]; PSMB6 (IntAct/BioGRID) [PMID 22939629, 26344197, 27342858, 29636472, 30479383, 35271311 and 1 more]; PSMB7 (IntAct/BioGRID/HPRD) [PMID 16990800, 22939629, 26344197, 27342858, 29636472, 30479383 and 3 more]; PSMB8 (BioGRID) [PMID 22939629, 26344197, 35831314].
PSMC4 interacts with PSMB9 (IntAct/BioGRID) [PMID 26186194, 28514442, 33961781]; PSMC1 (IntAct/BioGRID/HPRD) [PMID 16990800, 17353931, 19214193, 19490896, 20810900, 21628461 and 15 more]; PSMC2 (IntAct/BioGRID/HPRD) [PMID 11361004, 16990800, 17353931, 19214193, 19490896, 21628461 and 14 more]; PSMC3 (IntAct/BioGRID/HPRD) [PMID 8419915, 11463857, 16990800, 17353931, 19214193, 19490896 and 14 more]; PSMC5 (BIND/IntAct/BioGRID/HPRD) [PMID 15604093, 16189514, 16990800, 17353931, 19214193, 19490896 and 17 more]; PSMC6 (IntAct/BioGRID/HPRD) [PMID 16990800, 19490896, 22275368, 22939629, 24811749, 26344197 and 8 more]; PSMD1 (IntAct/BioGRID) [PMID 17353931, 19214193, 19490896, 22275368, 22863883, 22939629 and 9 more]; PSMD10 (BIND/IntAct/BioGRID/HPRD) [PMID 11779854, 12525503, 16023600, 16189514, 17353931, 19214193 and 12 more]; PSMD11 (IntAct/BioGRID/HPRD) [PMID 16990800, 17353931, 19214193, 22863883, 22939629, 24811749 and 7 more]; PSMD12 (IntAct/BioGRID/HPRD) [PMID 16990800, 19214193, 22863883, 22939629, 24811749, 26344197 and 7 more]; PSMD13 (IntAct/BioGRID/HPRD) [PMID 16990800, 17353931, 22863883, 22939629, 24811749, 26344197 and 5 more]; PSMD14 (IntAct/BioGRID) [PMID 17323924, 19214193, 22863883, 22939629, 24811749, 26344197 and 13 more]; PSMD2 (IntAct/BioGRID/HPRD) [PMID 16990800, 17353931, 19214193, 19490896, 22275368, 22863883 and 10 more]; PSMD3 (IntAct/BioGRID) [PMID 19214193, 22863883, 22939629, 24811749, 26344197, 28292943 and 5 more]; PSMD4 (IntAct/BioGRID/HPRD) [PMID 16990800, 22863883, 22939629, 23212908, 24811749, 26344197 and 8 more]; PSMD5 (IntAct/BioGRID) [PMID 19214193, 19490896, 26344197, 28514442, 33961781, 35831314]; PSMD6 (IntAct/BioGRID/HPRD) [PMID 16990800, 17353931, 19214193, 22275368, 22863883, 22939629 and 7 more]; PSMD7 (IntAct/BioGRID) [PMID 17353931, 19214193, 19490896, 19615732, 22863883, 22939629 and 11 more]; PSMD8 (IntAct/BioGRID) [PMID 21628461, 22275368, 22863883, 22939629, 24811749, 26344197 and 5 more]; PSMD9 (BioGRID) [PMID 26344197, 33961781, 35271311, 35831314]; PSME1 (BioGRID) [PMID 22939629, 35271311, 35831314]; PSME2 (BioGRID) [PMID 22939629, 35831314]; PSME3 (IntAct/BioGRID) [PMID 24811749, 35271311]; PSME4 (BioGRID) [PMID 35271311]; PSMF1 (BioGRID) [PMID 35271311].
PSMC4 interacts with PSMG1 (BioGRID) [PMID 35271311]; PSMG3 (BioGRID) [PMID 35271311]; PTCH1 (BioGRID) [PMID 26885983]; PTGES3L-AARSD1 (IntAct) [PMID 25036637]; PTPN2 (IntAct/BioGRID) [PMID 27880917, 28675297]; PYGL (BioGRID) [PMID 35271311]; RAB3GAP1 (IntAct/BioGRID) [PMID 28514442, 33961781]; RAD17 (BioGRID) [PMID 35271311]; RAD23A (BioGRID/HPRD) [PMID 16990800, 19013454]; RAD23B (BioGRID/HPRD) [PMID 16990800, 26344197, 27114451, 35271311]; RAF1 (BioGRID) [PMID 36244648]; RARA (BioGRID) [PMID 21988832, 23402259]; RB1 (IntAct/DIP) [PMID 17292836]; RBBP4 (BioGRID) [PMID 22939629]; RBL2 (BIND) [PMID 15525513]; RBM39 (BioGRID) [PMID 28302793]; RC3H2 (BioGRID) [PMID 30209976]; RCL1 (HPRD) [PMID 16990800]; RECQL4 (BioGRID) [PMID 29229926]; RFC5 (BioGRID) [PMID 26344197]; RIGI (BioGRID) [PMID 32513696]; RIN3 (IntAct/BioGRID) [PMID 32552912]; RIOK3 (IntAct/BioGRID) [PMID 17353931]; RITA1 (BioGRID) [PMID 35701858]; RNF2 (BioGRID) [PMID 15773819].
PSMC4 interacts with RNF20 (IntAct) [PMID 19214193]; RNF31 (BioGRID) [PMID 27545878]; RNF43 (BioGRID) [PMID 35676246]; RORB (BIND/BioGRID/HPRD) [PMID 15604093]; RPN1 (IntAct/BioGRID) [PMID 24811749, 34079125]; RPN2 (IntAct/BioGRID) [PMID 24811749, 32631902]; RPS7 (BioGRID) [PMID 22863883]; RPTOR (BioGRID) [PMID 25940091]; RUVBL1 (BIND) [PMID 15829968]; SEM1 (IntAct/BioGRID) [PMID 15610744, 24811749, 30479383, 35271311]; SEPTIN10 (BioGRID) [PMID 34079125]; SEPTIN9 (BioGRID) [PMID 34079125]; SERF2 (HPRD) [PMID 16990800]; SERPINB13 (BIND) [PMID 15829968]; SHARPIN (BioGRID) [PMID 28775156]; SHTN1 (BioGRID) [PMID 35271311]; SLC16A11 (IntAct) [PMID 28666119]; SMC2 (IntAct/BioGRID) [PMID 28514442]; SMURF1 (BioGRID) [PMID 23184937]; SNAI1 (BioGRID) [PMID 29331416]; SNCAIP (BioGRID) [PMID 17327361]; SNRNP200 (IntAct) [PMID 24811749]; SNW1 (IntAct/BioGRID) [PMID 20467437]; SOD1 (IntAct) [PMID 32814053]; SP1 (BIND) [PMID 15838506].
PSMC4 interacts with SPRTN (BioGRID) [PMID 33567341]; SQSTM1 (BioGRID) [PMID 33545068]; SRRM2 (BioGRID) [PMID 16159877]; SSR1 (BioGRID) [PMID 34079125]; STIP1 (BioGRID) [PMID 33239621]; SUMO2 (BioGRID) [PMID 32786267]; TAF1 (BIND) [PMID 12808131, 15899964, 15988478]; TBP (BIND) [PMID 16137620]; TENT5C (BioGRID) [PMID 32963011]; TEX101 (IntAct/BioGRID) [PMID 30097533]; TGFBR2 (BioGRID) [PMID 28443643]; TIPARP (BioGRID) [PMID 35439318]; TMEM31 (BioGRID) [PMID 33961781]; TMEM67 (IntAct/BioGRID) [PMID 26638075]; TMOD3 (BioGRID) [PMID 22939629]; TMT1A (BioGRID) [PMID 34079125]; TNIP2 (BioGRID) [PMID 27609421]; TOLLIP (BioGRID) [PMID 33545068]; TOP2A (BioGRID) [PMID 35271311]; TP53 (BIND/BioGRID) [PMID 16009130, 36396725]; TP53BP1 (IntAct/BioGRID) [PMID 29656893]; TP73 (BIND) [PMID 15893728]; TRAF6 (IntAct) [PMID 17353931]; TRAP1 (BioGRID) [PMID 21979464]; TRIM14 (BioGRID) [PMID 29053956].
PSMC4 interacts with TRIM28 (BioGRID) [PMID 29955894]; TRIM5 (BioGRID) [PMID 22078707]; TRIM67 (BioGRID) [PMID 36215168]; TRIP6 (IntAct) [PMID 17353931]; TTF2 (IntAct/BioGRID) [PMID 28514442, 33961781]; TUBA1B (BioGRID) [PMID 22939629]; TUBA4A (BioGRID) [PMID 22939629, 34079125]; TXNL1 (BioGRID) [PMID 35271311]; UBASH3A (BioGRID) [PMID 31659016]; UBB (IntAct/BioGRID) [PMID 30479383, 35271311]; UBC (BioGRID) [PMID 16196087, 28190767, 32157086, 33141564]; UBE2M (BioGRID) [PMID 28581483]; UBE2O (BioGRID) [PMID 36273042]; UBE2Q1 (BioGRID) [PMID 35831314]; UBE3A (BioGRID) [PMID 22645313, 29426014, 30257870, 32157086, 35271311]; UBE3C (BioGRID) [PMID 35271311]; UBFD1 (BioGRID) [PMID 35271311]; UBLCP1 (IntAct/BioGRID) [PMID 27880917, 28539385]; UBQLN1 (BioGRID) [PMID 27114451, 35271311]; UBQLN2 (IntAct/BioGRID) [PMID 24811749, 27114451, 30442662, 33277362]; UCHL5 (IntAct/BioGRID) [PMID 18922472, 19490896, 19615732, 22863883, 26186194, 28514442 and 3 more]; UFL1 (BioGRID) [PMID 32807901]; USP11 (BioGRID) [PMID 33567341]; USP14 (IntAct/BioGRID) [PMID 19615732, 22939629, 30425250, 31740976, 31901637, 35271311]; USP44 (BioGRID) [PMID 27880911].
PSMC4 interacts with USP9Y (IntAct) [PMID 19214193]; VCP (BioGRID) [PMID 23443559, 29599191, 35271311, 35831314]; VIRMA (BioGRID) [PMID 29507755]; VTA1 (BioGRID) [PMID 35831314]; WASF2 (BioGRID) [PMID 35831314]; WDR5 (BioGRID) [PMID 33022573]; XRCC5 (BIND) [PMID 15910003]; YBX1 (BioGRID) [PMID 22939629]; ZCCHC8 (BioGRID) [PMID 22939629, 35831314]; ZFAND1 (BioGRID) [PMID 29804830]; ZFAND2A (BioGRID) [PMID 33961781]; ZFAND2B (IntAct/BioGRID) [PMID 28514442]; ZFAND5 (BioGRID) [PMID 35271311]; ZNF24 (BioGRID) [PMID 35831314]; ZNF598 (BioGRID) [PMID 28685749]; ZRANB1 (BioGRID) [PMID 35944360].
PSMC4 is in a complex with ADRM1 (IntAct) [PMID 14681455, 19489727, 29636472]; PSMA1 (IntAct/CORUM) [PMID 11676531, 11812135, 14681455, 19489727, 29636472]; PSMA2 (IntAct/CORUM) [PMID 11676531, 11812135, 14681455, 19489727, 29636472]; PSMA3 (IntAct/CORUM) [PMID 11676531, 11812135, 14681455, 19489727, 29636472]; PSMA4 (IntAct/CORUM) [PMID 11676531, 11812135, 14681455, 19489727, 29636472]; PSMA5 (IntAct/CORUM) [PMID 11676531, 11812135, 14681455, 19489727, 29636472]; PSMA6 (IntAct/CORUM) [PMID 11676531, 11812135, 14681455, 19489727, 29636472]; PSMA7 (IntAct/CORUM) [PMID 11676531, 11812135, 14681455, 19489727, 29636472]; PSMB1 (IntAct/CORUM) [PMID 11676531, 11812135, 14681455, 19489727, 29636472]; PSMB2 (IntAct/CORUM) [PMID 11676531, 11812135, 14681455, 19489727, 29636472]; PSMB3 (IntAct/CORUM) [PMID 11676531, 11812135, 14681455, 19489727, 29636472]; PSMB4 (IntAct/CORUM) [PMID 11676531, 11812135, 14681455, 19489727, 29636472]; PSMB5 (IntAct/CORUM) [PMID 11676531, 11812135, 14681455, 19489727, 29636472]; PSMB6 (IntAct/CORUM) [PMID 11676531, 11812135, 14681455, 19489727, 29636472]; PSMB7 (IntAct/CORUM) [PMID 11676531, 11812135, 14681455, 19489727, 29636472]; PSMC1 (IntAct/CORUM) [PMID 9148964, 11676531, 11812135, 14681455, 19489727, 29636472]; PSMC2 (IntAct/CORUM) [PMID 9148964, 11676531, 11812135, 14681455, 19489727, 29636472]; PSMC3 (IntAct/CORUM) [PMID 9148964, 11676531, 11812135, 14681455, 19489727, 29636472]; PSMC5 (IntAct/CORUM) [PMID 9148964, 11676531, 11812135, 14681455, 19489727, 29636472]; PSMC6 (IntAct/CORUM) [PMID 9148964, 11676531, 11812135, 14681455, 19489727, 29636472]; PSMD1 (IntAct/CORUM) [PMID 9148964, 11676531, 14681455, 19489727, 29636472]; PSMD10 (CORUM) [PMID 9148964, 11676531]; PSMD11 (IntAct/CORUM) [PMID 9148964, 11676531, 14681455, 19489727, 29636472]; PSMD12 (IntAct/CORUM) [PMID 9148964, 11676531, 14681455, 19489727, 29636472]; PSMD13 (IntAct/CORUM) [PMID 9148964, 11676531, 11812135, 14681455, 19489727, 29636472].
PSMC4 is in a complex with PSMD14 (IntAct/CORUM) [PMID 9148964, 11676531, 14681455, 19489727, 29636472]; PSMD2 (IntAct/CORUM) [PMID 9148964, 11676531, 14681455, 19489727, 29636472]; PSMD3 (IntAct/CORUM) [PMID 9148964, 11676531, 14681455, 19489727, 29636472]; PSMD4 (IntAct/CORUM) [PMID 9148964, 11676531, 11812135, 14681455, 19489727, 29636472]; PSMD5 (CORUM) [PMID 9148964, 11676531]; PSMD6 (IntAct/CORUM) [PMID 9148964, 11676531, 14681455, 19489727, 29636472]; PSMD7 (IntAct/CORUM) [PMID 9148964, 11676531, 14681455, 19489727, 29636472]; PSMD8 (IntAct/CORUM) [PMID 9148964, 11676531, 14681455, 19489727, 29636472]; PSMD9 (CORUM) [PMID 9148964, 11676531]; PSME1 (CORUM) [PMID 11676531]; PSME2 (CORUM) [PMID 11676531]; SEM1 (IntAct) [PMID 14681455, 19489727, 29636472].